Organism: Caenorhabditis elegans
Source: WormBase anatomy annotations

Genes expressed here (6):
- lag-2 (Protein lag-2): WBPaper00002635
- egl-18 (Putative transcription factor egl-18): WBPaper00004833
- nhr-2 (Nuclear hormone receptor family member nhr-2): uncertain, WBPaper00002779
- hcp-3 (Histone H3-like centromeric protein hcp-3): uncertain, WBPaper00005281
- elt-6 (Transcription factor elt-6): WBPaper00004833
- ceh-37 (Homeobox domain-containing protein;Homeobox protein ceh-37): WBPaper00046864

Genes expressed here: WBPaper00040986 (20):
aptf-4, attf-2, B0310.2, egl-27, F38C2.7, his-72, hmg-11, hsp-3, lsy-27, mml-1, pes-1, sdc-2, sdz-28, sdz-38, sea-1, skr-8, tbx-11, tbx-37, tbx-38, tbx-8

Structure: ABalaap
embryonic cell
Identifier: WBbt:0005907
Parent terms: is a embryonic cell
